Organism: Mus musculus
Source: Gene Ontology annotations
Aspect: biological process
Further genes annotated only to more specific terms: 660
Evidence codes: IDA direct assay; IGI genetic interaction; IMP mutant phenotype; ISO sequence orthology; ISS sequence or structural similarity

Genes annotated directly (49):
- Tlr9 (toll-like receptor 9): acts upstream of or within, IDA PMID:24740015
- Ccnyl1 (cyclin Y-like 1): acts upstream of or within, IDA PMID:26305884
- Socs1 (suppressor of cytokine signaling 1): acts upstream of or within, IDA PMID:15169905
- Smpd3 (sphingomyelin phosphodiesterase 3, neutral): acts upstream of or within, IMP PMID:22383528
- Tada3 (transcriptional adaptor 3): acts upstream of or within, IMP (regulates protein phosphorylation) PMID:20562830
- Tada2a (transcriptional adaptor 2A): acts upstream of or within, IMP (regulates protein phosphorylation) PMID:20562830
- Epm2a (epilepsy, progressive myoclonic epilepsy, type 2 gene alpha): acts upstream of or within, IMP PMID:18824542; IMP PMID:24914213
- Ndufs4 (NADH:ubiquinone oxidoreductase core subunit S4): acts upstream of or within, ISO PMID:11165261
- Mtor (mechanistic target of rapamycin kinase): acts upstream of or within, IDA PMID:17556672
- Wnt9b (WNT family member 9B): acts upstream of or within, IMP PMID:19543268
- Tnf (tumor necrosis factor): acts upstream of or within, IDA PMID:15169905; IDA PMID:24349514
- Ppp1r9b (protein phosphatase 1, regulatory subunit 9B): acts upstream of or within, IMP PMID:15218143
- Celsr3 (cadherin, EGF LAG seven-pass G-type receptor 3): acts upstream of or within, IMP PMID:24305805
- Ppp2r5b (protein phosphatase 2, regulatory subunit B', beta): acts upstream of or within, ISO PMID:19029245
- Ppp2ca (protein phosphatase 2 (formerly 2A), catalytic subunit, alpha isoform): acts upstream of or within, ISO PMID:19029245
- Pik3ca (phosphatidylinositol-4,5-bisphosphate 3-kinase catalytic subunit alpha): acts upstream of or within, IDA PMID:15192701
- Arrb2 (arrestin, beta 2): acts upstream of or within, IDA PMID:15218143; IGI with Arr3 PMID:15218143
- Phip (pleckstrin homology domain interacting protein): involved in, IDA PMID:17636024
- Pik3cg (phosphatidylinositol-4,5-bisphosphate 3-kinase catalytic subunit gamma): acts upstream of or within, IMP PMID:23008439
- Ppp2r5d (protein phosphatase 2, regulatory subunit B', delta): acts upstream of or within, ISO PMID:19029245
- Apoa1 (apolipoprotein A-I): acts upstream of or within, IDA PMID:12869555
- Stat2 (signal transducer and activator of transcription 2): involved in, ISS; ISO
- Rictor (RPTOR independent companion of MTOR, complex 2): involved in, IMP PMID:23092880
- Rptor (regulatory associated protein of MTOR, complex 1): involved in, IMP PMID:23092880
- Ropn1 (ropporin, rhophilin associated protein 1): acts upstream of or within, IMP (occurs in cultured cell; regulates protein phosphorylation) PMID:23303679
- Cadm4 (cell adhesion molecule 4): involved in, IMP (has input UniProtKB:P27361; has input UniProtKB:P28482) PMID:25893857; ISO
- Tlr7 (toll-like receptor 7): acts upstream of or within, IGI with Tlr8 PMID:24740015
- Sesn2 (sestrin 2): acts upstream of or within, IMP PMID:22958918 | involved in, ISO
- Arr3 (arrestin 3, retinal): acts upstream of or within, IDA PMID:15218143; IGI with Arrb2 PMID:15218143
- Drd1 (dopamine receptor D1): acts upstream of or within, IMP (has output PR:000049833) PMID:18496528; IMP (has output PR:000049834) PMID:18496528
- Ezh2 (enhancer of zeste 2 polycomb repressive complex 2 subunit): acts upstream of or within, IMP (regulates protein phosphorylation) PMID:19303854
- Slc1a1 (solute carrier family 1 (neuronal/epithelial high affinity glutamate transporter, system Xag), member 1): acts upstream of or within, IMP (has input Gria1) PMID:24412196
- Fer (FER tyrosine kinase): involved in, IMP PMID:16732323
- Plxnb2 (plexin B2): involved in, IMP PMID:17554007
- Axin1 (axin 1): acts upstream of or within, IGI with Dvl1 PMID:14734535
- Dvl1 (dishevelled segment polarity protein 1): acts upstream of or within, IGI with Axin1 PMID:14734535
- Nop53 (NOP53 ribosome biogenesis factor): involved in, ISS; ISO
- Socs3 (suppressor of cytokine signaling 3): acts upstream of or within, IDA PMID:15169905
- Hus1 (HUS1 checkpoint clamp component): involved in, IMP PMID:12676962
- Igf1 (insulin-like growth factor 1): acts upstream of or within, IDA (regulates protein phosphorylation) PMID:19744960
- Nras (Nras proto-oncogene, GTPase): acts upstream of or within, IMP PMID:23871832
- Tlr8 (toll-like receptor 8): acts upstream of or within, IGI with Tlr7 PMID:24740015
- Ropn1l (ropporin 1-like): acts upstream of or within, IMP (occurs in cultured cell; regulates protein phosphorylation) PMID:23303679
- Nhlrc1 (NHL repeat containing 1): acts upstream of or within, IMP PMID:24914213
- Kdm4d (lysine (K)-specific demethylase 4D): acts upstream of or within, ISO PMID:24550317
- Lox (lysyl oxidase): acts upstream of or within, IMP PMID:18835815
- Itpkb (inositol 1,4,5-trisphosphate 3-kinase B): acts upstream of or within, IMP PMID:18339802
- Rad51 (RAD51 recombinase): acts upstream of or within, IMP PMID:22778135
- Fshr (follicle stimulating hormone receptor): acts upstream of or within, IMP (regulates protein phosphorylation) PMID:12204217; IMP (regulates protein phosphorylation; has input Nefh) PMID:12204217

Genes annotated directly: involved in, ISO (9):
- Coro1c (coronin, actin binding protein 1C)
- Fn1 (fibronectin 1)
- Gjc2 (gap junction protein, gamma 2)
- Hdac6 (histone deacetylase 6)
- Hnf1a (HNF1 homeobox A)
- Hspb1 (heat shock protein family B (small) member 1)
- L1cam (L1 cell adhesion molecule)
- Ncam1 (neural cell adhesion molecule 1)
- Phlpp1 (PH domain and leucine rich repeat protein phosphatase 1)

GO term: regulation of protein phosphorylation
Any process that modulates the frequency, rate or extent of addition of phosphate groups into an amino acid in a protein.
Identifier: GO:0001932
Synonyms: regulation of protein amino acid phosphorylation
Parent terms: is a regulation of protein modification process; is a regulation of phosphorylation
Regulates: regulates protein phosphorylation
Child terms with annotated genes: negative regulation of protein phosphorylation (223); positive regulation of protein phosphorylation (447); regulation of peptidyl-threonine phosphorylation (27); regulation of eIF2 alpha phosphorylation by heme (3); regulation of protein autophosphorylation (24); regulation of peptidyl-serine phosphorylation (62); regulation of protein kinase activity (363); regulation of peptidyl-tyrosine phosphorylation (163); regulation of endoplasmic reticulum stress-induced eIF2 alpha phosphorylation (1); regulation of eIF2 alpha phosphorylation by dsRNA (1); regulation of I-kappaB phosphorylation (1); regulation of inhibitory G protein-coupled receptor phosphorylation (1)
